# DZIP1 (DAZ interacting zinc finger protein 1)

Organism: Homo sapiens
Source: ChEA3, ARCHS4 co-expression library
Content: the 300 genes whose expression follows the factor's most closely across public RNA-seq samples

Co-expressed genes (300):
MYH10, MPDZ, ABI2, NLGN2, KIF1B, CAMSAP2, RBFOX2, TUB, ZNF532, HCLS1, MAP2, ENAH, EIF4G3, RAC2, LCP1, RAB6B, CYBA, LAPTM5, AKT3, CD53, SCRN1, ARHGAP21, MEGF8, PTPRD, ARPC1B,
SHC3, QKI, ADGRL2, AGAP1, PTPN6, ANK2, SEPTIN3, CTNND2, VAMP8, MYEF2, WASF3, DCLK1, NBEA, SV2A, PRR13, HLA-E, CDH2, DOCK2, ARNT2, IKZF1, CLIP3, APC, ADGRL3, KIAA1549L, YWHAE,
UNC13D, TRIM2, ARHGAP30, LGALS9, FAT3, ARHGDIB, FZD3, LCP2, TMC6, WIPF1, HLA-A, RPS6KA1, PFN1, STXBP2, STOX2, SEPTIN11, STAT6, SYNGR2, PARVG, PNMA2, ATP9A, GPSM3, CACNG7, CCDC88A, KIF21A,
ZNF608, PSD3, SYK, AUTS2, NCAM1, DYNC2H1, ARHGAP45, RHOG, FERMT3, LSP1, PSMB10, DOCK3, GMFG, ZBTB7B, PTPRG, B2M, TMEM178B, TCAF1, SASH3, ELF4, ARHGAP4, FAM171A1, TTC3, TAP1, UNC13A,
PSD4, FGFR1, FMN2, SMO, RTN4, CORO1A, PNMA8A, OAZ1, BRSK1, RCSD1, KIF5C, TAGLN2, RUFY3, NEO1, SPTAN1, KIF1A, ROBO1, CBX5, CSNK1E, MYO1G, NCS1, DCLK2, KIF3C, KALRN, DOCK8,
NTRK3, PCLO, RASSF5, FMNL2, MAGI1, ADGRE5, FUT9, B4GALNT4, GRK2, NCKAP1, DAZAP2, DST, MAP1A, INPP5F, ITGB2, FKBP10, RIN3, ERC2, CYTH1, SCAMP2, ADAM23, FMNL1, PREPL, DEF6, PPP1CA,
B3GAT1, INPP5D, SHKBP1, GNAO1, STK10, TMOD2, SYT11, GMIP, MAPK8IP1, BRSK2, CIT, CSK, LYN, FAM78A, KIAA1549, PTPRS, NR2F1, PSME1, IL17RD, ADCY1, MAPT, PRKCD, REEP2, GJC1, ELF1,
PFN2, CLIC1, EHBP1L1, ARHGEF25, PAK3, EFHD2, CADM4, SCN8A, TNFRSF14, BPTF, PAFAH1B1, PTPN13, ADAM22, RASAL3, MAP4K4, APP, CDC42BPA, WAS, TCIRG1, APBB1IP, ARHGEF1, FER, FERMT2, FAM131B, NUAK1,
ADGRL1, ANKRD26, SIPA1, USP22, TALDO1, CADM2, OSTF1, TMEM132B, CD37, CCDC69, ARHGAP27, TENM3, LIMD2, TNFRSF1B, GSDMD, AK5, CORO2B, EMP3, ICAM3, PTPRC, PSMB8, RIMS4, ALMS1, ITSN1, NECTIN3,
CYTH4, NMNAT2, IGF2BP1, RBFOX1, RAB3C, ZDBF2, P3H3, MAGI2, SPN, ZFYVE9, SOX2, SH3GL3, TMC8, RIMS1, EVI2B, CSRNP3, MYL12A, NTM, LRP6, NMI, CASK, RGS19, MBNL1, PCDH10, SQOR,
CLASP2, SCN2A, SH3BP1, LRCH2, NRXN2, LONRF2, SALL2, ARPC4, HLA-B, CCND3, PLCB1, ANXA11, CTSS, PLCB2, KCNQ2, JPH4, PIANP, TBC1D10C, NOVA1, NCKAP1L, CTNNA2, NSG2, AKNA, FXYD5, TNKS,
KCNMA1, RHOF, CBX1, KIAA0408, PTK7, ARHGAP35, RASGRP2, IPO5, CACHD1, BTK, ZNF711, IL16, ZIC1, BACE1, STAT5A, RIMS3, ZNF618, ARHGAP25, CD48, CNTNAP1, IL10RA, EHBP1, ARHGEF9, ADD2, VASP
